Set: PMC10363146-41598 2023 38681 MOESM1 ESM.pdf-372-BMP2K BMP2K
Species: Homo sapiens
Database: Enrichr library Rummagene kinases
Study: PMC10363146
Set type: gene sets mined from supplementary tables of open-access papers
Resource: https://rummagene.com/

Genes (35):
SLC16A6, TOPBP1, VSIG4, ELF4, CCDC191, PSG8, CEACAM7, PSG1, FERMT3, CEACAM5, TMEM132E, CEACAM6, GBP1, F2R, ASAP1, EPB41, RBMS3, PDCD1LG2, PSG9, TMOD2, LXN, PSG4, CEACAM21, GBP2, CCL8,
ANKDD1A, PSG3, CEACAM1, NEK4, PSG6, GBP3, TADA2A, CHMP4C, PSG7, BTLA
